Organism: Drosophila melanogaster
Source: FlyEnrichr library GO Biological Process GeneRIF Predicted zscore
Set type: genes predicted for the term from their co-expression with genes already linked to it

Genes (42):
mop RasGAP1 Pak3 Pi3K92E tefu Src42A cnk sd kuz Wnt5 pds5 Rok Map205 Dp1 Hem Polr2A disp mTor wge kibra aop Sym SMC1 Sos enok
shn Kdm2 Vang RhoGEF2 Hipk Ge-1 babo kug mei-41 kto POSH Spc105R rod trr Dcr-1 pnt mld

Gene list: fat body development (GO:0007503)
